# Endometrioma

Organism: Homo sapiens
Source: DisGeNET, curated associations
Class: Neoplastic Process

Associated genes (161):
- CYP19A1: score 0.40; CTD; 2 papers
- ESR2 (estrogen receptor 2): score 0.33; CTD; 1 papers
- PTGS2 (prostaglandin-endoperoxide synthase 2): score 0.33; CTD; 1 papers
- EGFR: score 0.32; CTD; 1 papers
- NR5A1 (nuclear receptor subfamily 5 group A member 1): score 0.32; CTD; 1 papers
- IGFBP1: score 0.32; CTD; 1 papers
- IL10: score 0.32; CTD; 1 papers
- PGR: score 0.32; CTD; 2 papers
- PLA2G2A: score 0.32; CTD; 1 papers
- HDAC1: score 0.31; CTD; 1 papers
- NR4A1 (nuclear receptor subfamily 4 group A member 1): score 0.31; CTD; 1 papers
- IGF1: score 0.31; CTD; 1 papers
- ENPP1: score 0.31; CTD; 1 papers
- PRL (prolactin): score 0.31; CTD; 1 papers
- ACTA2: score 0.30; CTD; 1 papers
- AKR1B1: score 0.30; CTD; 1 papers
- AREG: score 0.30; CTD; 1 papers
- ARNT: score 0.30; CTD; 1 papers
- BMP7: score 0.30; CTD; 1 papers
- KLF9: score 0.30; CTD; 1 papers
- C1R: score 0.30; CTD; 1 papers
- CNR1: score 0.30; CTD; 1 papers
- CPM: score 0.30; CTD; 1 papers
- VCAN: score 0.30; CTD; 1 papers
- CYB5A: score 0.30; CTD; 1 papers
- CYP26A1: score 0.30; CTD; 1 papers
- CD55 (CD55 molecule (Cromer blood group)): score 0.30; CTD; 1 papers
- AKR1C1: score 0.30; CTD; 1 papers
- AKR1C2: score 0.30; CTD; 1 papers
- DDX5: score 0.30; CTD; 1 papers
- CFD: score 0.30; CTD; 1 papers
- DIO2: score 0.30; CTD; 1 papers
- HBEGF: score 0.30; CTD; 1 papers
- DUSP1: score 0.30; CTD; 1 papers
- ELAVL1: score 0.30; CTD; 1 papers
- NR2F6: score 0.30; CTD; 1 papers
- FBLN1: score 0.30; CTD; 1 papers
- FBN1: score 0.30; CTD; 1 papers
- FKBP5: score 0.30; CTD; 1 papers
- FMO2: score 0.30; CTD; 1 papers
- FOS: score 0.30; CTD; 1 papers
- GPX3: score 0.30; CTD; 2 papers
- NR3C1: score 0.30; CTD; 1 papers
- HDAC2: score 0.30; CTD; 1 papers
- HLA-DPB1: score 0.30; CTD; 1 papers
- HSD17B1: score 0.30; CTD; 1 papers
- HSD17B2: score 0.30; CTD; 2 papers
- TNC: score 0.30; CTD; 1 papers
- IFIT1: score 0.30; CTD; 1 papers
- IFNGR1: score 0.30; CTD; 1 papers
- IGFBP6: score 0.30; CTD; 1 papers
- RBPJ: score 0.30; CTD; 1 papers
- IHH (Indian hedgehog signaling molecule): score 0.30; CTD; 1 papers
- IL1R1: score 0.30; CTD; 2 papers
- IL7R: score 0.30; CTD; 1 papers
- IL15: score 0.30; CTD; 1 papers
- IMPA2 (inositol monophosphatase 2): score 0.30; CTD; 1 papers
- IDO1: score 0.30; CTD; 1 papers
- ITGA2: score 0.30; CTD; 1 papers
- ITGB1: score 0.30; CTD; 1 papers
- ITGB8: score 0.30; CTD; 1 papers
- KRAS: score 0.30; CTD; 1 papers
- LAMB1: score 0.30; CTD; 1 papers
- LTF: score 0.30; CTD; 1 papers
- TACSTD2: score 0.30; CTD; 1 papers
- MAOA: score 0.30; CTD; 1 papers
- MAOB: score 0.30; CTD; 1 papers
- CXCL9: score 0.30; CTD; 1 papers
- NR3C2: score 0.30; CTD; 1 papers
- NEFM: score 0.30; CTD; 1 papers
- NTRK3: score 0.30; CTD; 1 papers
- PAPPA: score 0.30; CTD; 1 papers
- PAX2: score 0.30; CTD; 1 papers
- MED1: score 0.30; CTD; 1 papers
- PRLR: score 0.30; CTD; 1 papers
- PTGER2: score 0.30; CTD; 1 papers
- PTGER4: score 0.30; CTD; 1 papers
- PTGFR: score 0.30; CTD; 1 papers
- RARB: score 0.30; CTD; 1 papers
- RGS4: score 0.30; CTD; 1 papers
- RORB: score 0.30; CTD; 1 papers
- CCL1: score 0.30; CTD; 1 papers
- CCL11 (C-C motif chemokine ligand 11): score 0.30; CTD; 1 papers
- CCL22: score 0.30; CTD; 1 papers
- SELENOP: score 0.30; CTD; 1 papers
- SLC1A1: score 0.30; CTD; 1 papers
- SLC20A1: score 0.30; CTD; 1 papers
- SRD5A1: score 0.30; CTD; 2 papers
- SRD5A2: score 0.30; CTD; 1 papers
- SST: score 0.30; CTD; 1 papers
- TAGLN: score 0.30; CTD; 1 papers
- NR2F2: score 0.30; CTD; 1 papers
- TGFB2: score 0.30; CTD; 1 papers
- THRA: score 0.30; CTD; 1 papers
- NR2C1: score 0.30; CTD; 1 papers
- NR2C2: score 0.30; CTD; 1 papers
- TRH: score 0.30; CTD; 1 papers
- SPARCL1: score 0.30; CTD; 1 papers
- STC2: score 0.30; CTD; 1 papers
- AKR1C3 (aldo-keto reductase family 1 member C3): score 0.30; CTD; 2 papers
- NCOA1: score 0.30; CTD; 1 papers
- SUCLG2: score 0.30; CTD; 1 papers
- NRP1: score 0.30; CTD; 1 papers
- CLDN1: score 0.30; CTD; 1 papers
- MTA1: score 0.30; CTD; 1 papers
- SLC16A6: score 0.30; CTD; 1 papers
- CCNE2: score 0.30; CTD; 1 papers
- MTA2: score 0.30; CTD; 1 papers
- MED14: score 0.30; CTD; 1 papers
- COPS2: score 0.30; CTD; 1 papers
- MED17: score 0.30; CTD; 1 papers
- CXCL14: score 0.30; CTD; 1 papers
- NCOR1: score 0.30; CTD; 1 papers
- GREB1: score 0.30; CTD; 1 papers
- HS3ST3B1: score 0.30; CTD; 1 papers
- NR1D2: score 0.30; CTD; 1 papers
- MED16 (mediator complex subunit 16): score 0.30; CTD; 1 papers
- ABCC9: score 0.30; CTD; 1 papers
- UST: score 0.30; CTD; 1 papers
- RASGRP1: score 0.30; CTD; 1 papers
- TOB1: score 0.30; CTD; 1 papers
- PLXNC1: score 0.30; CTD; 1 papers
- ABCC4: score 0.30; CTD; 1 papers
- OLFM4: score 0.30; CTD; 1 papers
- CXCL13: score 0.30; CTD; 1 papers
- TXNIP: score 0.30; CTD; 1 papers
- CD226: score 0.30; CTD; 1 papers
- BRD8: score 0.30; CTD; 1 papers
- SMPDL3A: score 0.30; CTD; 1 papers
- DEPP1: score 0.30; CTD; 1 papers
- DKK1: score 0.30; CTD; 1 papers
- NCOA6: score 0.30; CTD; 1 papers
- NEDD4L: score 0.30; CTD; 1 papers
- DICER1: score 0.30; CTD; 1 papers
- ITGB3BP: score 0.30; CTD; 1 papers
- SLC7A8: score 0.30; CTD; 1 papers
- LMOD1: score 0.30; CTD; 1 papers
- TMT1A: score 0.30; CTD; 1 papers
- ABI3BP: score 0.30; CTD; 1 papers
- ANKRD1 (ankyrin repeat domain 1): score 0.30; CTD; 1 papers
- MED4: score 0.30; CTD; 1 papers
- MYLIP: score 0.30; CTD; 1 papers
- SLC40A1: score 0.30; CTD; 1 papers
- HERC5: score 0.30; CTD; 1 papers
- KLF13: score 0.30; CTD; 1 papers
- ERRFI1: score 0.30; CTD; 1 papers
- SULF2 (sulfatase 2): score 0.30; CTD; 2 papers
- ANKH (ANKH inorganic pyrophosphate transport regulator): score 0.30; CTD; 1 papers
- RXFP1: score 0.30; CTD; 1 papers
- NDNF: score 0.30; CTD; 1 papers
- ARHGAP28: score 0.30; CTD; 1 papers
- DCSTAMP: score 0.30; CTD; 1 papers
- SCGB3A1: score 0.30; CTD; 1 papers
- OSR2: score 0.30; CTD; 1 papers
- LRRK2: score 0.30; CTD; 1 papers
- ANO4: score 0.30; CTD; 1 papers
- CNIH3: score 0.30; CTD; 1 papers
- RASL11A: score 0.30; CTD; 1 papers
- FAM180A: score 0.30; CTD; 1 papers
- MIR21: score 0.30; CTD; 1 papers
- CDKN2B-AS1: score 0.30; CTD; 1 papers

UMLS: C0269102
